# dystonia

Organism: Homo sapiens
Source: Alliance of Genome Resources disease annotations
Evidence codes: IAGP association of genotype and phenotype; IEA electronic annotation; IEP expression pattern

A movement disease that is characterized by involuntary muscle contractions causing repetitive or twisting movements.

Associated genes (13):
- TOR1A (torsin family 1 member A): implicated via orthology, IEA based on Torsin (Dme)
- SPR (sepiapterin reductase): implicated, IAGP PMID:11443547
- TOR2A (torsin family 2 member A): implicated via orthology, IEA based on Torsin (Dme)
- GCH1 (GTP cyclohydrolase 1): implicated via orthology, IEA based on FOL2 (Sce) | implicated, IAGP PMID:7874165
- ATP2B4 (ATPase plasma membrane Ca2+ transporting 4): marker via orthology, IEA based on Atp2b4 (Rno)
- ATCAY (ATCAY kinesin light chain interacting caytaxin): implicated via orthology, IEA based on Atcay (Rno)
- BCHE (butyrylcholinesterase): marker, IEP PMID:2953866
- TIMM8A (translocase of inner mitochondrial membrane 8A): implicated, IAGP PMID:11405816; IAGP PMID:11601506
- TOR1B (torsin family 1 member B): implicated via orthology, IEA based on Torsin (Dme)
- PENK (proenkephalin): marker via orthology, IEA based on Penk (Rno)
- LIPT2 (lipoyl(octanoyl) transferase 2): implicated via orthology, IEA based on LIP2 (Sce)
- GNAL (G protein subunit alpha L): implicated via orthology, IEA based on Gnal (Rno)
- TOR3A (torsin family 3 member A): implicated via orthology, IEA based on Torsin (Dme)

Associated genes: implicated, IAGP (4):
ACTB, ATP5F1B, UBE3C, SCP2

Further genes annotated to more specific terms (48):
KCNU1, PNKD, TAF1, ATP5MC3, FITM1, SHQ1, FITM2, KMT2B, PRRT2, ATP5MC2, KCTD17, TUBB4A, PLA2G6, VPS16, CACNA1A, TBC1D24, HPCA, COL6A3, DRD5, MECR, KCNMA1, KCNN2, VPS11, ATP5MC1, SLC6A3,
TMEM151A, KCTD2, SLC30A10, SLC6A2, TSPOAP1, MT-ATP6, TH, TIMM13, AOPEP, SGCE, SLC39A14, ANO3, FBXO7, ATP1A3, EIF2AK2, KCTD5, SLC2A1, HLA-DQB1, TIMM8B, PRKRA, NUP54, THAP1, SLC18A2

Identifier: DOID:543
Synonyms: adult-onset dystonia; adult onset dystonias; adult onset idiopathic focal dystonias; adult onset idiopathic torsion dystonias; autosomal dominant familial dystonia; Autosomal Recessive Familial Dystonia
Parent terms: is a movement disease; is a Dyskinesias
Child terms with annotated genes: deafness-dystonia-optic neuronopathy syndrome (3); generalized dystonia (8); focal dystonia (6); multifocal dystonia (2); segmental dystonia (1); autosomal recessive Segawa syndrome (1); Parkinson's disease 14 (1); dystonia 28, childhood-onset (1); dystonia 30 (1); dystonia 31 (1); dystonia 32 (1); dystonia 33 (1); episodic kinesigenic dyskinesia 3 (1); dystonia 35, childhood-onset (1); dystonia 37, early-onset with striatal lesions (1); dystonia 22, juvenile-onset (1); dystonia 22, adult-onset (1); paroxysmal nonkinesigenic dyskinesia 3 (2); early-onset dystonia and/or spastic paraplegia (3); dopamine transporter deficiency syndrome (3); hypermanganesemia with dystonia (2); Siddiqi syndrome (2); childhood-onset dystonia with optic atrophy and basal ganglia abnormalities (1); myoclonic dystonia (5); DOPA-responsive dystonia (1); dystonia 9 (1); glucose transporter type 1 deficiency syndrome 2 (1); paroxysmal nonkinesigenic dyskinesia 1 (1); dystonia 12 (2); sepiapterin reductase deficiency (1); Rolandic epilepsy-paroxysmal exercise-induced dystonia-writer's cramp syndrome (1); Leber hereditary optic neuropathy and dystonia (1); Episodic Kinesigenic Dyskinesia (1)
